mmu-miR-592-3p
Mus musculus, DIANA-TarBase v9

Targets supported by HITS-CLIP (2):
Cdc26, Map3k1
